Organism: Homo sapiens
Source: Enrichr library Rare Diseases GeneRIF Gene Lists
Set type: genes associated with a disease
Resource: https://www.ncbi.nlm.nih.gov/gene/about-generif

Genes (243):
DGKA, TNFRSF18, ORAI3, CXCL1, IL16, TRG, SOD2, CCL18, MICA, SMAD3, TM6SF2, CD274, ITGA4, CXCL11, CD27, EFNA1, CD163, MICB, IL2, IFNB1, FYN, ITGB2, NOTCH2, SELP, CREB1,
GNLY, ELAVL1, CD101, KLRC1, PML, HSP90AA1, DYSF, ID2, PRAME, TAC1, FCGR3A, IKZF3, ICOS, CD4, CCR4, CCL3, F2R, GPX1, ANGPT2, FOXP3, HSH2D, HHLA2, CD81, IL17A, DMD,
SH2D1A, RAG2, PFKFB2, PRL, IL12RB1, SELE, TLR7, PRKCQ, KIR2DS1, IL3, IKZF1, MYH6, LCP2, IL13, EPCAM, TCFL5, TLR4, CNR2, OPRM1, TIFA, JAKMIP1, LRRK2, TRD, JAK3, CTSS,
CXCR3, RAG1, TGFB1, CLC, VSIG4, TRIM22, IRF1, GATA2, IFNE, ITGB1, SSX2, HLA-A, BLK, RAC2, ARG1, CD3E, B2M, TLR9, SIM2, KLK6, CXCR4, CXCL13, SSB, CACNA1C, BRCA1,
CXCL10, ZAP70, IL15, ITGAL, TET2, CD8A, CHRFAM7A, EFNA2, TRAF3IP2, LMNB1, RAC1, HLA-B, NBN, TRPV2, CXCL2, FCGR2A, CCL4, RAD50, COL17A1, WWOX, TSPO, IL22, IL27, NFKB1, IFNL1,
HLA-C, ALOX5, PPARA, LCK, DGKZ, UBA2, LAT, CD244, UNC13D, PDCD1, STAT5A, KLRK1, KIR2DL3, FASLG, MAP2K3, FAS, PI3, C3, KCNA3, NFKBIA, CXCL8, ROR1, PLAUR, INPP5D, CGAS,
FYB1, CCL20, IL11RA, IFNG, MERTK, ICAM3, BTLA, VIM, TCF7L2, TGFA, PYCARD, AIM2, ALK, IL23A, SYTL2, TNFSF10, SLAMF6, VTCN1, TUBGCP2, DNAJC2, CD1D, GNAO1, TGFBR2, IFI30, TK1,
CORO1A, SYTL1, CXCR5, ORAI1, PDHX, IFNA1, PLCG1, GNAI1, CCR5, SAE1, IL18, BCL6, USF1, VAV1, NFATC2, STAT2, CXCL3, NOTCH1, HLA-G, CD28, RTKN2, CD209, MIR143, TUBG1, NME1,
JAM3, TNFRSF14, IRF5, IL2RG, CCL5, STXBP2, IKZF2, CXCL12, ARHGDIB, IL2RA, FLT3LG, ENTPD1, SAMHD1, PTPRC, CD40, ERBB2, SPACA3, GATA3, DOCK8, IKBKB, TMIGD2, CRYAB, ADRM1, C1GALT1C1, CD247,
JAM2, XIAP, STAT3, MUC5AC, IL21, IL10, DEFA5, APOA1, TNF, MAPK14, CD40LG, RELA, RELB, CTAG2, KCNA5, TUBGCP3, KLRC2, UTP6

Gene set: Absent T lymphocytes
